Organism: Homo sapiens
Source: miEAA, miRBase Seed family mature

microRNAs (2):
hsa-miR-3170, hsa-miR-6855-5p

microRNA set: UGGGGUU
